# glial cell fate specification (GO:0021780)

Organism: Mus musculus
Source: miEAA, GO Annotations indirect mature

microRNAs (40):
- mmu-miR-223-3p
- mmu-miR-3473c
- mmu-miR-5101
- mmu-miR-186-5p
- mmu-miR-19b-3p
- mmu-miR-17-5p
- mmu-miR-145a-5p
- mmu-miR-124-5p
- mmu-miR-301a-3p
- mmu-miR-410-3p
- mmu-miR-3098-5p
- mmu-miR-124-3p
- mmu-miR-1948-3p
- mmu-miR-24-3p
- mmu-miR-3100-5p
- mmu-miR-452-3p
- mmu-miR-721
- mmu-miR-202-3p
- mmu-miR-136-5p
- mmu-miR-149-5p
- mmu-miR-3061-5p
- mmu-miR-205-5p
- mmu-miR-130a-3p
- mmu-miR-202-5p
- mmu-miR-340-5p
- mmu-miR-1199-5p
- mmu-miR-26a-5p
- mmu-miR-181a-5p
- mmu-miR-712-5p
- mmu-miR-30e-5p
- mmu-miR-590-3p
- mmu-miR-343
- mmu-miR-130b-3p
- mmu-miR-3968
- mmu-miR-301b-3p
- mmu-miR-344e-3p
- mmu-miR-5107-5p
- mmu-miR-324-3p
- mmu-miR-344d-3p
- mmu-miR-450b-3p
